abnormal ameloblast morphology
Mus musculus (genes given as human orthologs), Harmonizome dataset MPO Gene-Phenotype Associations

any structural anomaly of the epithelial cells of the inner layer of the enamel organ of the developing tooth (Mammalian Phenotype Ontology, MP_0002650)

Link: http://www.informatics.jax.org/searches/Phat.cgi?id=MP:0002650
Set type: phenotype
Association: gene-phenotype associations from phenotyping studies of knockout mice
Measurement: association by various assays depending on phenotype

Genes (15):
- SP3 (Sp3 transcription factor)
- BCL11B (BCL11 transcription factor B)
- SP6 (Sp6 transcription factor)
- PAX9 (paired box 9)
- NECTIN1 (nectin cell adhesion molecule 1)
- TGFB1 (transforming growth factor beta 1)
- FAM20A (FAM20A golgi associated secretory pathway pseudokinase)
- MMP20 (matrix metallopeptidase 20)
- MSX2 (msh homeobox 2)
- POSTN (periostin)
- AGPAT2 (1-acylglycerol-3-phosphate O-acyltransferase 2)
- AMBN (ameloblastin)
- NFE2L2 (NFE2 like bZIP transcription factor 2)
- AMELY (amelogenin Y-linked)
- LAMA3 (laminin subunit alpha 3)
